Organism: Homo sapiens
Source: Enrichr library lncHUB lncRNA Co-Expression
Set type: genes whose expression correlates most with the named gene across public RNA-seq samples
Resource: https://amp.pharm.mssm.edu/lnchub/

Genes (100):
SOX17, FGF18, DPY30, ACTR3C, OR10D3, MAJIN, WFDC2, RBM38, BBLN, OST4, TMEM223, CDR2L, ZNF579, IFI27, IFITM3, ATRAID, TIMM8B, MEIS1, TSACC, GARIN5A, VPS37D, TXNDC8, GJA9, NR2F6, CLDN3,
POLR2J, KCNK15, OR8D2, IFITM1, IFI6, WNT7A, OR2A14, PNOC, RHEB, A3GALT2, CTXN1, C19orf53, USP18, ZNF503, ZNF580, TMEM179B, AGBL5, ZNF90, ZNF787, ADAM32, ATP5MF, SLC66A1LP, ZSWIM4, LY6E, DPM3,
MDK, CDKN2A, OR2A2, MIF, RPS10, CLDN6, THAP8, FAM171A2, SPRY3, IER5L, KPNA6, ZNF467, VPS72, VTCN1, RPS26, DSPP, RPL28, RAI2, RPL27, CTU1, SPATA12, CMTM7, CCDC6, PSENEN, VDAC2,
MTHFD2L, EMX2, POLR2I, ZSCAN1, KLHL14, NDUFA3, ZNF93, C2orf68, CLDN9, ZNF738, MUC16, FOLR1, ACKR2, RFXANK, MYL6B, SAMD10, STMP1, LSM3, TMEM69, IFITM2, ERV3-1, PARS2, RPP38, GALP, PPIH

Gene set: LINC01525
